GO term: nose morphogenesis
Species: Rattus norvegicus
Database: Gene Ontology annotations
Description: The process in which the anatomical structures of the nose are generated and organized. The nose is the specialized structure of the face that serves as the organ of the sense of smell and as part of the respiratory system. Includes the nasi externus (external nose) and cavitas nasi (nasal cavity).
Identifier: GO:0043585
Synonyms: nasus morphogenesis
Parent terms: is a sensory organ morphogenesis; part of nose development
Aspect: biological process
Evidence codes: ISO sequence orthology

Genes annotated directly (2):
- Ski (Ski proto-oncogene): acts upstream of or within, ISO
- Stra6 (signaling receptor and transporter of retinol STRA6): involved in, ISO
